microRNA set: Bet1l
Species: Mus musculus
Database: miEAA, miRTarBase mature

microRNAs (2):
- mmu-miR-129-5p
- mmu-miR-541-5p
